LUBAC complex
Xenopus laevis, Gene Ontology annotations

A ubiquitin ligase complex that catalyzes linear head-to-tail polyubiquitin conjugation on its targets. In human the complex consists of RBCK1, RNF31 and SHARPIN, and has an MW of approximately 600 kDa, suggesting a heteromultimeric assembly of its subunits. LUBAC stands for Linear Ubiquitin Chain Assembly Complex.

Identifier: GO:0071797
Parent terms: is a ubiquitin ligase complex
Aspect: cellular component
Evidence codes: IEA electronic annotation

Genes annotated directly (1):
- rnf31.S (ring finger protein 31 S homeolog): part of, IEA
